colicin transmembrane transporter activity
Escherichia coli K-12, Gene Ontology annotations

Enables the transfer of a colicin from one side of a membrane to the other. Colicins are a group of antibiotics produced by E. coli and related species that are encoded by a group of naturally occurring plasmids, e.g. Col E1.

Identifier: GO:0042912
Parent terms: is a bacteriocin transmembrane transporter activity
Aspect: molecular function
Evidence codes: IBA biological aspect of ancestor; IDA direct assay; IEA electronic annotation; IMP mutant phenotype

Genes annotated directly (3):
- cirA (Fe-catecholate outer membrane transporter CirA): enables, IDA PMID:6337134; IEA
- fepA (ferric enterobactin outer membrane transporter): enables, IDA PMID:139147; IMP PMID:2201687; IMP PMID:9114029; IBA; 1 more
- ompF (outer membrane porin F): enables, IMP PMID:1706457
